# bis(2-chlorophenyl)-1,3,4-oxadiazole

Organism: Homo sapiens
Source: Probes & Drugs

Targets (6):
- HPGD (15-hydroxyprostaglandin dehydrogenase): biochemical pActivity 4.8
- NPC1 (NPC intracellular cholesterol transporter 1): biochemical pActivity 5.4
- RAB9A (RAB9A, member RAS oncogene family): biochemical pActivity 5.6
- SKN-1: biochemical pActivity 5.75
- SMN1 (survival of motor neuron 1, telomeric): biochemical pActivity 4.9
- TP53 (tumor protein p53): biochemical pActivity 4.85
